# negative regulation of rRNA processing

Organism: Bos taurus
Source: Gene Ontology annotations
Aspect: biological process
Evidence codes: IEA electronic annotation; ISS sequence or structural similarity

Any process that stops, prevents, or reduces the frequency, rate or extent of rRNA processing.

Genes annotated directly (2):
- KAT2B (lysine acetyltransferase 2B): involved in, IEA
- NUDT16 (nudix hydrolase 16): involved in, ISS

Identifier: GO:2000233
Parent terms: is a negative regulation of gene expression; is a negative regulation of RNA metabolic process; is a negative regulation of ribosome biogenesis; is a regulation of rRNA processing
Regulates: negatively regulates rRNA processing
